ZNF596 (Homo sapiens): relations recorded in curated interaction databases

ZNF596 interacts with PSMA6 (IntAct/BioGRID) [PMID 32296183]; STAT5A (IntAct/BioGRID) [PMID 21988832].